Organism: Xenopus tropicalis
Source: Alliance of Genome Resources disease annotations
Evidence codes: IEA electronic annotation

Associated genes (4):
- slc26a4l (solute carrier family 26 member 4 like): implicated via orthology, IEA based on SLC26A4 (Hsa)
- foxi1 (forkhead box I1): implicated via orthology, IEA based on FOXI1 (Hsa)
- kcnj10 (potassium inwardly rectifying channel subfamily J member 10): implicated via orthology, IEA based on KCNJ10 (Hsa)
- slc26a4 (solute carrier family 26 member 4 gene 1): implicated via orthology, IEA based on SLC26A4 (Hsa)

Disease: autosomal recessive nonsyndromic deafness 4
An autosomal recessive nonsyndromic deafness that has material basis in mutation in the SLC26A4 gene on chromosome 7q22.
Identifier: DOID:0110498
Synonyms: autosomal recessive deafness 4; AUTOSOMAL RECESSIVE NONSYNDROMIC HEARING LOSS 4; DFNB4; ENLARGED VESTIBULAR AQUEDUCT SYNDROME; FOXI1-RELATED CONDITION; neurosensory nonsyndromic recessive deafness 4
Parent terms: is a enlarged vestibular aqueduct; is a autosomal recessive nonsyndromic deafness
